# alpha-mannosidase activity

Organism: Homo sapiens
Source: Harmonizome dataset GO Molecular Function Annotations 2015
Set type: molecular function

Catalysis of the hydrolysis of terminal, non-reducing alpha-D-mannose residues in alpha-D-mannosides. (Gene Ontology, GO_0004559)

Genes (13):
EDEM3 MAN1C1 EDEM1 MAN2B2 MAN1B1 MAN1A1 MAN1A2 MANEA MAN2A1 EDEM2 MAN2C1 MAN2B1 MAN2A2

Link: http://amigo.geneontology.org/amigo/term/GO:0004559
